# REXO4 (RNA exonuclease 4)

Organism: Homo sapiens
Source: ChEA3 tissue library, other lower GI
Content: genes co-expressed with the factor in samples of this tissue

Co-expressed genes (300):
TRAF2 SSU72 IDH3G BCAP31 ZMAT5 CLTA MAF1 SSNA1 TMEM175 GPR137 COX4I1 CLPP CDC37 SSR4 XRCC1 ELOB VPS28 GTF2F1 DDX41 FAU MRPS12 CCDC12 SH3BGRL3 GNB2 DYNLRB1
DYNLL1 SELENOW COPE YIF1B COPS6 PSMC3 CSNK2B GPS1 FAM32A PSMD13 MCRS1 RNF167 ZNHIT1 POLR2J PSME1 TPRA1 NAPA POLR2L CHID1 UBL7 PHPT1 BTF3 FLYWCH2 NDUFB11 PARK7
NDUFA11 EIF1 FIS1 TMEM219 TECR ADRM1 KXD1 PSMC5 FKBP2 COX6A1 WDR13 POP7 NDUFB10 ARF5 AURKAIP1 ATP5MC1 RNH1 EDF1 PQBP1 NDUFAF3 RPS28 RPS15 PMPCA HSPB1 KRTCAP2
OTUB1 ATP5MF DDX56 NDUFB8 RBM10 CCDC51 NDUFA13 TCF25 MRPL34 COX5B RRP1 COMMD5 SLC75A1 SNU13 DEAF1 SERF2 RABAC1 PFDN5 PSMB3 COX6B1 TBL3 FAM234A NDUFS7 TBCB FARSA
DRG2 ABCF1 PTDSS2 NAT14 BSG ATP6V1F UBA52 OST4 TRMT112 NAA38 SF3B4 COMMD4 RPL29 LMAN2 PGLS SMIM7 NDUFA2 UBXN6 ERGIC3 SCAND1 RNF7 NR1H2 GNG5 MRPL28 NPRL2
TMEM11 RPS21 RPS19BP1 THAP7 AUP1 SAP30BP NEDD8 RELA NDUFS5 SCO2 ANAPC11 RHBDD3 DPM2 CENPB RNASEK WDR45 TADA3 GFUS STX10 PDAP1 NELFE NDUFB7 MRPL27 HIGD2A RPL27A
NUDC EMC4 BABAM1 ANAPC15 RPL19 POLRMT NME3 MRPL52 SPSB3 MIF NDUFA3 SSR2 RHBDD2 SNRPC SURF6 TXN2 AP2S1 PTPA PSMB1 UQCR11 MVB12A C12orf57 LAMTOR2 ATRAID KDELR1
PSMA7 PFDN2 ARMC6 SIL1 UQCR10 MPV17 MRPL14 RPS5 RPL36AL PLOD3 PRDX5 SPCS1 TRAPPC1 SNRPD3 MICOS13 RNPS1 AATF MRPL2 RPL36 FASTKD4 ARL2 MRPL41 CHMP2A C11orf98 MAN1B1
TMEM147 SGTA CIAO2B ATP5MC2 TMEM258 COXFA4 UQCRQ HINT1 RPP21 UXT EIF3G UBL5 APRT MRPL24 CISD3 G6PC3 PSMB10 SHARPIN ABHD14A DNAJC4 ROMO1 SRP14 ZSWIM7 LSM7 S100A16
NDUFB4 INTS11 MRPL55 EEF1D GUK1 MRPL20 CSTB NAGK DBI MIEN1 OXLD1 TSSC4 TCTA IFI27L1 MRPS18B PNKD RPL37 KIF22 SNX17 SNRPA C19orf25 NME2 NMRAL1 ARFGAP2 FMC1
YIPF2 TIMM8B C19orf53 MRPL48 RNASEH2C TIMM17B PSME2 LAMTOR4 PRMT1 CHLSN UBXN1 ATP5MG YJU2B CUTA COX7C DPM3 VARS1 TMEM179B TMEM208 COX7A2 NDUFA6 NDUFS8 RPS13 TMEM205 MAP1S
COX6C PPP2R1A COX8A RBM42 CCDC124 SNRNP25 PDRG1 RABGGTA H2AJ POLR2I WDR83OS FASTK GSTP1 MRPL38 PRDX2 YIPF3 RNF181 PSMD9 EIF4E2 PRKRIP1 TOMM7 RPL18 NKIRAS2 PSMD4 MRPL23
